Twin twin transfusion syndrome
Homo sapiens, Enrichr library Rare Diseases GeneRIF Gene Lists

Set type: genes associated with a disease
Resource: https://www.ncbi.nlm.nih.gov/gene/about-generif

Genes (15):
- ADIPOQ (adiponectin, C1Q and collagen domain containing)
- COMT (catechol-O-methyltransferase)
- EDN1 (endothelin 1)
- ENG (endoglin)
- FLT1 (fms related receptor tyrosine kinase 1)
- GJA1 (gap junction protein alpha 1)
- HIF1A (hypoxia inducible factor 1 subunit alpha)
- KCNQ1OT1 (KCNQ1 opposite strand/antisense transcript 1)
- LEP (leptin)
- NPPB (natriuretic peptide B)
- PTGS2 (prostaglandin-endoperoxide synthase 2)
- RETN (resistin)
- TUBA1A (tubulin alpha 1a)
- TUBB2B (tubulin beta 2B class IIb)
- VEGFA (vascular endothelial growth factor A)
